Organism: Homo sapiens
Source: Harmonizome dataset DISEASES Text-mining Gene-Disease Association Evidence Scores
Set type: disease
Association: gene-disease associations from automated text-mining of biomedical literature
Measurement: association by text-mining

Genes (48):
TSC2, TSC1, MTOR, RHEB, MLANA, RPS6KB1, PLAAT3, TFE3, KANK1, NFYA, FLCN, SHD, PGR, DFFB, OGG1, CHST14, ESR1, FXYD1, VEGFD, PROX1, PITX1, PGM1, CILK1, TYR, HAVCR1,
YY1, CD68, LYVE1, HBA1, F8, MEN1, HBA2, CD34, AR, DDC, SCN10A, PAX8, KIT, CD63, KITLG, PMEL, PDGFRB, LCK, CTSK, EPOR, DDIT3, PKD1, KRT8

Gene list: kidney angiomyolipoma
